# BPTF (bromodomain PHD finger transcription factor)

Organism: Homo sapiens
Source: ChEA3 tissue library, heart
Content: genes co-expressed with the factor in samples of this tissue

Co-expressed genes (300):
SETD2, KDM5A, NIPBL, BOD1L1, CRLF3, ARID2, ZNF445, DICER1, PRR14L, ZNF660, QSER1, PRRC2C, CC2D2A, TJP1, REST, ANKRD17, ADGRA3, MBD5, CHD6, PSMD10P1, CNTRL, JMJD1C, RTTN, SETD5, DMTF1,
CFAP221, UBN2, HELB, TUT4, BLTP1, PDS5B, TNRC6B, POU2F1, HOOK3, RAPGEF6, SLC60A2, KAT7, ZKSCAN3, ERCC6L2, ATAD2B, CENPC, XRCC2, PRDM5, PBX1, NEDD4L, EMSY, MTRFR, DDHD1, PKN2, ZNF426,
RBM26, WDFY3, NSD3, KMT2A, FBXO30, BTBD7, ATF7IP, ICE2, B4GALNT2, TNKS, TPR, EBLN2, CKAP5, MDM4, SLX4IP, CHD2, SPICE1, LRP6, MTCL2, ZNF207, KANSL1, BDP1, ARHGAP32, RALGAPA1P1, MAGI3,
HIVEP1, ICE1, CEP95, UTRN, CEP350, KIAA1958, CCDC30, RAB11FIP1P1, LATS1, ZNF587, LRRC37A2, ZNF652, SCAF8, ZBTB8B, ERVW-1, ZNF430, PIK3C3, ZNF236, ZNF318, AGO3, MLLT10, CSPP1, AFF4, ZNF462, MTPAP,
MPHOSPH9, ZNF507, CHD8, BRWD3, NUP155, UGT1A1, MCM8, BAZ1B, ZNF562, SIN3A, PAXIP1, HUWE1, CYB5R5, KMT2C, ZNF708, CCDC14, ZNF852, ZNF714, RAD54L2, ZBED6, GEN1, AL023806.1, TET1, ZNF43, AC006042.8,
PHACTR2P1, SMAD2, RBL1, RANBP2, PCDHA4, FIRRM, ZMYM4, NCBP3, AKAP9, SYNRG, ZNF134, ZNF639, ZBTB34, ZNF451, RFX3, ABI2, DDX6, POFUT3, ZNF85, POLA1, VEZT, HNRNPA1P54, TNRC6C, STRBP, ZDBF2,
ESCO2, TCEANC2, N4BP2, ZNF737, OLA1P3, ZNF254, RFX7, ZNF141, TOPBP1, CEP43, ADAM22, ZNF431, RP1L1, SPATA6L, TTC17, MAK, ZNF429, RP11-677M14.6, PCM1, NR2C2, ZNF480, MRTFB, UTP20, AKR1B15, ZNF606,
ZNF644, MSH5, ZNF623, C4BPB, CCDC150, ERC1, ZNF551, MMS22L, SF3B1, DDX17, TBC1D32, RBM33, BRAF, WAPL, CDKAL1, TIGD1, LRRC37A4P, UBR5, IPO9, ZNF107, ALMS1, NUP153, PRKDC, U2SURP, MLH3,
LIFR, SLC11A2, INTU, ZNF780A, DDX18P1, RNFT2, ZNF532, GPALPP1, ZNF519, TTC3, RP11-75A9.3, ZNF280C, CEP128, FAM227A, ZNF776, BIRC6, SENP5, KIF15, CCDC122, WDR35, ZFP62, AHCTF1, MYO9A, TP53BP1, AKAP5,
RBM41, CDKL5, FUBP1, SUV39H2, REV3L, LIN54, CNOT1, CPAP, TCF12, CBX5, ELP1, USP9X, CSMD3, ZNF782, CNTLN, SMC1A, KYNU, DNAH6, EMC3-AS1, ZNF557, NF1, RNF168, CDC73, TRIM33, SP1,
CCDC88A, CHRNA7, SETX, LINC02898, BRIP1, ANKRD45, HACE1, MIS18BP1, AGO1, ARFGEF1, PHACTR4, GPATCH2, SMAD9, EP400, RP11-536C10.3, CEP290, PDE6A, SMG1P3, HNRNPRP1, CCNT2, SSBP2, TMED8, PEAK1, FRAS1, ZNF26,
ZDHHC15, ZNF678, KIAA0825, ZNF571, GPATCH2L, TTC28, ZNF407, GRK3, MSL2, FAM184A, ANAPC1, SOX5, ZSCAN12, USP8, TPM3P9, CTCFL, EFHC1, GON4L, NOL9, UBE4B, TCF20, ODCP, TPP2, WDR27, PARP15
